Gene list: PMC4243378-13059 2014 494 MOESM1 ESM.xlsx-S1 19 Mono CIITA Upstream reg-Monocytes CE Marks CIITA Overlapping RFX5 RFX5
Species: Homo sapiens
Database: Enrichr library Rummagene transcription factors
Study: PMC4243378
Set type: gene sets mined from supplementary tables of open-access papers
Resource: https://rummagene.com/

Genes (55):
- ATF1 (activating transcription factor 1)
- ATF6 (activating transcription factor 6)
- BACH1 (BTB domain and CNC homolog 1)
- CARM1 (coactivator associated arginine methyltransferase 1)
- CIITA (class II major histocompatibility complex transactivator)
- CREM (cAMP responsive element modulator)
- CTCF (CCCTC-binding factor)
- DRAP1 (DR1 associated protein 1)
- ELF3 (E74 like ETS transcription factor 3)
- ELK3 (ETS transcription factor ELK3)
- ESR1 (estrogen receptor 1)
- ESR2 (estrogen receptor 2)
- FOSB (FosB proto-oncogene, AP-1 transcription factor subunit)
- FOXO4 (forkhead box O4)
- GTF2B (general transcription factor IIB)
- HBP1 (HMG-box transcription factor 1)
- HMGN1 (high mobility group nucleosome binding domain 1)
- JUNB (JunB proto-oncogene, AP-1 transcription factor subunit)
- JUND (JunD proto-oncogene, AP-1 transcription factor subunit)
- LEF1 (lymphoid enhancer binding factor 1)
- MITF (melanocyte inducing transcription factor)
- NCOA6 (nuclear receptor coactivator 6)
- NCOR2 (nuclear receptor corepressor 2)
- NFE2L2 (NFE2 like bZIP transcription factor 2)
- NFYA (nuclear transcription factor Y subunit alpha)
- NFYB (nuclear transcription factor Y subunit beta)
- NFYC (nuclear transcription factor Y subunit gamma)
- NLRC5 (NLR family CARD domain containing 5)
- NR3C2 (nuclear receptor subfamily 3 group C member 2)
- PIAS3 (protein inhibitor of activated STAT 3)
- PML (PML nuclear body scaffold)
- POU2F1 (POU class 2 homeobox 1)
- PPARGC1A (PPARG coactivator 1 alpha)
- RB1 (RB transcriptional corepressor 1)
- RBPJ (recombination signal binding protein for immunoglobulin kappa J region)
- RFX5 (regulatory factor X5)
- RFXANK (regulatory factor X associated ankyrin containing protein)
- RFXAP (regulatory factor X associated protein)
- SATB1 (SATB homeobox 1)
- SIN3A (SIN3 transcription regulator family member A)
- SMARCA4 (SWI/SNF related BAF chromatin remodeling complex subunit ATPase 4)
- SMARCE1 (SWI/SNF related BAF chromatin remodeling complex subunit E1)
- STAT3 (signal transducer and activator of transcription 3)
- TAF5 (TATA-box binding protein associated factor 5)
- TBP (TATA-box binding protein)
- TBPL1 (TATA-box binding protein like 1)
- TCF4 (transcription factor 4)
- TFEB (transcription factor EB)
- TP53 (tumor protein p53)
- VHL (von Hippel-Lindau tumor suppressor)
- XBP1 (X-box binding protein 1)
- YBX1 (Y-box binding protein 1)
- YES1 (YES proto-oncogene 1, Src family tyrosine kinase)
- YY1 (YY1 transcription factor)
- ZFP36 (ZFP36 zinc finger CCCH-type)
